Relations of Saccharomyces cerevisiae PLB1 in curated interaction databases, through Pathway Commons

PLB1 interacts with CCR4 (BioGRID) [PMID 29158339]; NAB2 (BioGRID) [PMID 19840948]; PPT1 (IntAct) [PMID 10688190].